Organism: Candidozyma auris
Source: Gene Ontology annotations
Aspect: biological process
Evidence codes: IEA electronic annotation

Genes annotated directly: acts upstream of or within, IEA (4):
B9J08_000814, B9J08_003212, B9J08_004729, CJI97_003287

GO term: positive regulation of GTPase activity
Any process that activates or increases the activity of a GTPase.
Identifier: GO:0043547
Synonyms: up regulation of GTPase activity; up-regulation of GTPase activity; upregulation of GTPase activity
Parent terms: is a regulation of GTPase activity; is a positive regulation of hydrolase activity
